Relations of Homo sapiens MXD3 in curated interaction databases, through Pathway Commons

MXD3 interacts with APEX1 (BioGRID) [PMID 28986522]; ARID4B (IntAct/BioGRID) [PMID 28514442, 33961781]; ASPM (IntAct/BioGRID) [PMID 28514442, 33961781]; BRMS1 (IntAct/BioGRID) [PMID 28514442, 33961781]; BRMS1L (IntAct/BioGRID) [PMID 28514442, 33961781]; CENPB (IntAct/BioGRID) [PMID 28514442]; CYSRT1 (IntAct/BioGRID) [PMID 32296183]; EDEM2 (IntAct/BioGRID) [PMID 28514442, 33961781]; ING2 (IntAct/BioGRID) [PMID 28514442, 33961781]; KIF20B (IntAct/BioGRID) [PMID 28514442, 33961781]; KRT31 (IntAct/BioGRID) [PMID 32296183]; KRTAP1-1 (IntAct/BioGRID) [PMID 32296183]; KRTAP1-3 (IntAct/BioGRID) [PMID 32296183]; KRTAP10-7 (IntAct/BioGRID) [PMID 25416956]; KRTAP3-3 (IntAct/BioGRID) [PMID 32296183]; MAGEA11 (IntAct/BioGRID/HPRD) [PMID 16189514]; MAX (IntAct/BioGRID/HPRD) [PMID 8521822, 9184233, 9528857, 10229200, 10593926, 10918583 and 4 more]; MNT (IntAct/BioGRID) [PMID 28514442, 33961781]; MXD1 (BioGRID) [PMID 29028833]; MXI1 (IntAct/BioGRID) [PMID 28514442, 33961781]; NBPF19 (BioGRID) [PMID 32296183]; NFKB1 (BioGRID) [PMID 7694229, 8255759]; NOTCH2NLA (IntAct/BioGRID) [PMID 25416956, 31515488, 32296183]; NOTCH2NLC (IntAct) [PMID 32296183]; NUP62 (IntAct/BioGRID) [PMID 32296183].
MXD3 interacts with NUP62CL (IntAct/BioGRID) [PMID 28514442, 33961781]; PCK1 (BioGRID) [PMID 33961781]; RCOR3 (IntAct/BioGRID) [PMID 28514442, 33961781]; SAP130 (IntAct/BioGRID) [PMID 28514442, 33961781]; SAP30 (IntAct/BioGRID) [PMID 28514442, 33961781]; SAP30L (IntAct/BioGRID) [PMID 28514442, 33961781]; SERPINH1 (BioGRID) [PMID 35227262]; SIN3A (IntAct/BioGRID) [PMID 9184233, 28514442, 33961781]; SMC3 (BioGRID) [PMID 9528857]; SUDS3 (IntAct/BioGRID) [PMID 28514442, 33961781]; TFIP11 (IntAct/BioGRID) [PMID 28514442, 32296183, 33961781]; TSPYL2 (IntAct/BioGRID) [PMID 28514442, 33961781]; TXNDC11 (IntAct/BioGRID) [PMID 28514442, 33961781]; ZMYM3 (IntAct/BioGRID) [PMID 28514442, 33961781].
MXD3 is in a complex with MAX (IntAct) [PMID 14681455, 24384812, 35203395].